# 4-(PHENYLCARBAMOYL)BENZYLNITRATE

Organism: Homo sapiens
Source: DGIdb

Targets (16):
- TUBA1A (tubulin alpha 1a): DTC
- TUBA1B (tubulin alpha 1b): DTC
- TUBA1C (tubulin alpha 1c): DTC
- TUBA3C (tubulin alpha 3c): DTC
- TUBA3D (tubulin alpha 3d): DTC
- TUBA3E (tubulin alpha 3e): DTC
- TUBA4A (tubulin alpha 4a): DTC
- TUBB (tubulin beta class I): DTC
- TUBB1 (tubulin beta 1 class VI): DTC
- TUBB2A (tubulin beta 2A class IIa): DTC
- TUBB2B (tubulin beta 2B class IIb): DTC
- TUBB3 (tubulin beta 3 class III): DTC
- TUBB4A (tubulin beta 4A class IVa): DTC
- TUBB4B (tubulin beta 4B class IVb): DTC
- TUBB6 (tubulin beta 6 class V): DTC
- TUBB8 (tubulin beta 8 class VIII): DTC
